congenital myasthenic syndrome 3C
Homo sapiens, GenCC gene-disease validity submissions

Identifier: MONDO:0014585

Genes (1):
- CHRND (cholinergic receptor nicotinic delta subunit): strong (autosomal recessive, Genomics England PanelApp); strong (autosomal recessive, Labcorp Genetics (formerly Invitae)) PMID:1143546 PMID:11435464
